# laminin trimer

Organism: Rattus norvegicus
Source: Gene Ontology annotations
Aspect: cellular component
Evidence codes: IBA biological aspect of ancestor; IEA electronic annotation; ISO sequence orthology

A large, extracellular glycoprotein complex composed of three different polypeptide chains, alpha, beta and gamma. Provides an integral part of the structural scaffolding of basement membranes.

Genes annotated directly (8):
- Lama1 (laminin subunit alpha 1): part of, IEA; ISO
- Lama3 (laminin subunit alpha 3): part of, IEA
- Lamb1 (laminin subunit beta 1): part of, IBA; ISO
- Lamb2 (laminin subunit beta 2): part of, IBA; ISO
- Lamb3 (laminin subunit beta 3): part of, IBA
- Megf9 (multiple EGF-like-domains 9): part of, IBA
- Ntn4 (netrin 4): part of, IBA
- Pmp22 (peripheral myelin protein 22): part of, ISO

Further genes annotated to more specific terms (6):
Lama2 Lama4 Lama5 Lamc1 Lamc2 Lamc3

Identifier: GO:0043256
Parent terms: is a extracellular protein-containing complex; part of laminin network
Child terms with annotated genes: laminin-111 trimer (3); laminin-211 trimer (3); laminin-121 trimer (3); laminin-221 trimer (3); laminin-332 trimer (3); laminin-311 trimer (2); laminin-321 trimer (2); laminin-411 trimer (3); laminin-421 trimer (3); laminin-511 trimer (3); laminin-521 trimer (3); laminin-213 trimer (3); laminin-3B32 trimer (2); laminin-423 trimer (3); laminin-522 trimer (3); laminin-523 trimer (3)
